Disease: nuclear type mitochondrial complex I deficiency
Species: Mus musculus
Database: Alliance of Genome Resources disease annotations
Description: A mitochondrial complex I deficiency that has material basis in mutation in a gene in the nuclear genome.
Identifier: DOID:0112065
Synonyms: MC1DN
Parent terms: is a mitochondrial complex I deficiency
Child terms with annotated genes: nuclear type mitochondrial complex I deficiency 6 (1); nuclear type mitochondrial complex I deficiency 25 (1); nuclear type mitochondrial complex I deficiency 5 (1); nuclear type mitochondrial complex I deficiency 22 (1); nuclear type mitochondrial complex I deficiency 18 (1); nuclear type mitochondrial complex I deficiency 31 (1); nuclear type mitochondrial complex I deficiency 20 (1); nuclear type mitochondrial complex I deficiency 9 (1); nuclear type mitochondrial complex I deficiency 1 (1); nuclear type mitochondrial complex I deficiency 10 (1); nuclear type mitochondrial complex I deficiency 13 (1); nuclear type mitochondrial complex I deficiency 15 (1); nuclear type mitochondrial complex I deficiency 17 (1); nuclear type mitochondrial complex I deficiency 24 (1); nuclear type mitochondrial complex I deficiency 32 (1); nuclear type mitochondrial complex I deficiency 8 (1); nuclear type mitochondrial complex I deficiency 4 (1); nuclear type mitochondrial complex I deficiency 2 (1); nuclear type mitochondrial complex I deficiency 29 (1); nuclear type mitochondrial complex I deficiency 19 (1); nuclear type mitochondrial complex I deficiency 26 (1); nuclear type mitochondrial complex I deficiency 23 (1); nuclear type mitochondrial complex I deficiency 21 (1); nuclear type mitochondrial complex I deficiency 11 (1); nuclear type mitochondrial complex I deficiency 27 (1); nuclear type mitochondrial complex I deficiency 34 (1); nuclear type mitochondrial complex I deficiency 7 (1); nuclear type mitochondrial complex I deficiency 3 (1); nuclear type mitochondrial complex I deficiency 14 (1); nuclear type mitochondrial complex I deficiency 28 (1); nuclear type mitochondrial complex I deficiency 16 (1); nuclear type mitochondrial complex I deficiency 33 (1); nuclear type mitochondrial complex I deficiency 30 (2); nuclear type mitochondrial complex I deficiency 12 (1); nuclear type mitochondrial complex I deficiency 35 (1)
Evidence codes: IEA electronic annotation

Associated genes (3):
- Ndufa8 (NADH:ubiquinone oxidoreductase subunit A8): implicated via orthology, IEA based on NDUFA8 (Hsa)
- Ndufb7 (NADH:ubiquinone oxidoreductase subunit B7): implicated via orthology, IEA based on NDUFB7 (Hsa)
- Ndufc2 (NADH:ubiquinone oxidoreductase subunit C2): implicated via orthology, IEA based on NDUFC2 (Hsa)

Further genes annotated to more specific terms (36):
Ndufa12 Foxred1 Mtfmt Ndufaf3 Ndufa10 Ndufaf5 Ndufb3 Ndufa9 Acad9 Timmdc1 Ndufb11 Ndufs2 Ndufs8 Ndufb11b Ndufs3 Ndufb8 Ndufa2 Ndufa13 Tmem126b Ndufs4 Ndufb9 Ndufaf6 Ndufaf2 Ndufaf1 Ndufa11
Ndufs6 Ndufaf4 Nubpl Ndufa1 Ndufs7 Ndufs1 Ndufb10 Ndufv1 Ndufv2 Ndufa6 Ndufaf8
